actomyosin structure organization
Danio rerio, Gene Ontology annotations

A process that is carried out at the cellular level which results in the assembly, arrangement of constituent parts, or disassembly of cytoskeletal structures containing both actin and myosin or paramyosin. The myosin may be organized into filaments.

Identifier: GO:0031032
Synonyms: actomyosin organization; actomyosin structure organisation
Parent terms: is a actin cytoskeleton organization
Child terms with annotated genes: myofibril assembly (66); stress fiber assembly (6); actomyosin contractile ring organization (5); sarcomere organization (29); sarcomerogenesis (6)
Aspect: biological process
Evidence codes: IBA biological aspect of ancestor; IEA electronic annotation

Genes annotated directly (3):
- cnn2 (calponin 2): involved in, IEA
- cnn1a (calponin 1, basic, smooth muscle, a): involved in, IEA
- cnn1b (calponin 1, basic, smooth muscle, b): involved in, IEA

Genes annotated directly: involved in, IBA (8):
alkbh4 cdc42bpab cdc42bpb epb41l4b myh11a myh11b rock1 rock2b

Further genes annotated to more specific terms (77):
- srpk3 (SRSF protein kinase 3)
- qkib (QKI, KH domain containing, RNA binding b)
- desma (desmin a)
- rtkna (rhotekin a)
- styxl2 (serine/threonine/tyrosine interacting like 2)
- pgm5 (phosphoglucomutase 5)
- mef2ca (myocyte enhancer factor 2ca)
- septin15 (septin 15)
- iqgap2 (IQ motif containing GTPase activating protein 2)
- lmod1a (leiomodin 1a (smooth muscle))
- popdc1 (popeye domain cAMP effector 1)
- tnnt3a (troponin T type 3a (skeletal, fast))
- mybpc2b (myosin binding protein Cb)
- naca (nascent polypeptide associated complex subunit alpha)
- vcp (valosin containing protein)
- lrrc39 (leucine rich repeat containing 39)
- tcap (titin-cap (telethonin))
- itgb5 (integrin subunit beta 5)
- qki2 (QKI, KH domain containing, RNA binding 2)
- marchf7 (membrane-associated ring finger (C3HC4) 7)
- neb (nebulin)
- cbfb (core-binding factor subunit beta)
- lmod3 (leiomodin 3 (fetal))
- cmlc1 (cardiac myosin light chain-1)
- actn2b (actinin, alpha 2b)
- ppp2r3a (protein phosphatase 2, regulatory subunit B'', alpha)
- orai1b (ORAI calcium release-activated calcium modulator 1b)
- ttn.1 (titin, tandem duplicate 1)
- myo18b (myosin XVIIIB)
- mybpha (myosin binding protein Ha)
- myo18aa (myosin XVIIIAa)
- gne (glucosamine (UDP-N-acetyl)-2-epimerase/N-acetylmannosamine kinase)
- prox1a (prospero homeobox 1a)
- klhl41a (kelch like family member 41a)
- mybpc2a (myosin binding protein Ca)
- unc45b (unc-45 myosin chaperone B)
- mylk3 (myosin light chain kinase 3)
- hs3st1l1 (heparan sulfate (glucosamine) 3-O-sulfotransferase 1-like1)
- cryabb (crystallin, alpha B, b)
- qkia (QKI, KH domain containing, RNA binding a)
- myoz1b (myozenin 1b)
- csrp3 (cysteine and glycine rich protein 3)
- myh7 (myosin heavy chain 7)
- myot (myotilin)
- smo (smoothened, frizzled class receptor)
- megf10 (multiple EGF-like-domains 10)
- ache (acetylcholinesterase (Yt blood group))
- klf1 (KLF transcription factor 1)
- myom2a (myomesin 2a)
- dnajb6b (DnaJ heat shock protein family (Hsp40) member B6b)
- fut8a (fucosyltransferase 8a (alpha (1,6) fucosyltransferase))
- tnnt3b (troponin T type 3b (skeletal, fast))
- tpm3 (tropomyosin 3)
- lmod2a (leiomodin 2 (cardiac) a)
- tln1 (talin 1)
- plecb (plectin b)
- lmod2b (leiomodin 2 (cardiac) b)
- flii (FLII actin remodeling protein)
- fhod3a (formin homology 2 domain containing 3a)
- anln (anillin, actin binding protein)
- fhod3b (formin homology 2 domain containing 3b)
- fam171a1 (family with sequence similarity 171 member A1)
- klhl41b (kelch like family member 41b)
- gjd6 (gap junction protein delta 6)
- vgll4a (vestigial-like family member 4a)
- sdc4 (syndecan 4)
- rtknb (rhotekin b)
- myom1a (myomesin 1a (skelemin))
- tnni2a.4 (troponin I type 2a (skeletal, fast), tandem duplicate 4)
- myom1b (myomesin 1b)
- arhgef11 (Rho guanine nucleotide exchange factor 11)
- mef2aa (myocyte enhancer factor 2aa)
- smyd1a (SET and MYND domain containing 1a)
- tango2 (transport and golgi organization 2 homolog (Drosophila))
- adprhl1 (ADP-ribosylhydrolase like 1)
- rhoac (ras homolog gene family, member Ac)
- nrap (nebulin-related anchoring protein)
